GO term: very-long-chain 3-oxoacyl-CoA reductase activity
Species: Aspergillus nidulans FGSC A4
Database: Gene Ontology annotations
Description: Catalysis of the reaction: a very-long-chain (3R)-3-hydroxyacyl-CoA + NADP+ = a very-long-chain 3-oxoacyl-CoA + H+ + NADPH. This reaction is the second (reduction) step of the four-step fatty acid elongation cycle in the endoplasmic reticulum that extends fatty acids of C-16 or longer with an additional 2-C unit.
Identifier: GO:0141040
Parent terms: is a oxidoreductase activity, acting on the CH-OH group of donors, NAD or NADP as acceptor
Aspect: molecular function
Evidence codes: IEA electronic annotation

Genes annotated directly (1):
- AN5861: enables, IEA
